Glycogen storage disease due to phosphoglycerate mutase deficiency
Homo sapiens, Orphanet rare diseases and associated genes

A rare glycogen storage disease characterized by susceptibility to rhabdomyolysis complicated by episodes of exercise-induced muscle pain, cramping, and myoglobinuria. Tubular aggregates may be present on muscle biopsy.

Identifier: ORPHA:97234
Parent terms: is a Glycogen storage disease; is a Muscular glycogenosis

Associated genes (1):
- PGAM2 (phosphoglycerate mutase 2): disease-causing germline mutation(s)
